Organism: Rattus norvegicus
Source: miEAA, GO Annotations indirect mature

microRNAs (2):
rno-miR-7b, rno-miR-7a-5p

microRNA set: regulation of growth rate (GO:0040009)
